GO term: endolysosome membrane
Species: Canis lupus familiaris
Database: Gene Ontology annotations
Description: The lipid bilayer surrounding an endolysosome. An endolysosome is a transient hybrid organelle formed by fusion of a late endosome with a lysosome.
Identifier: GO:0036020
Synonyms: endolysosomal membrane
Parent terms: is a lysosomal membrane; is a endosome membrane; part of endolysosome
Aspect: cellular component
Evidence codes: IEA electronic annotation

Genes annotated directly (2):
- ABCB6 (ATP binding cassette subfamily B member 6): located in, IEA
- TPCN2 (two pore segment channel 2): located in, IEA
